Disease: Dental caries in children
Species: Homo sapiens
Database: DisGeNET, all sources
UMLS: C3826476
Class: Disease or Syndrome

Score below 0.1, mostly text-mined (6):
ENAM, IL1B, IL1RN, IL10, MMP13, TUFT1
